# 2-iminobutanoate/2-iminopropanoate deaminase activity

Organism: Homo sapiens
Source: Gene Ontology annotations
Aspect: molecular function
Evidence codes: IEA electronic annotation

Catalyzes the hydrolytic deamination of imine intermediates formed by several types of pyridoxal-5'-phosphate-dependent dehydratases, such as EC 4.3.1.19 and EC 4.3.1.17.

Genes annotated directly (1):
- RIDA (reactive intermediate imine deaminase A): enables, IEA

Identifier: GO:0120241
Parent terms: is a deaminase activity
Child terms with annotated genes: 2-iminobutanoate deaminase activity (1); 2-iminopropanoate deaminase activity (1)
